# oxoglutarate dehydrogenase (succinyl-transferring) activity

Organism: Canis lupus familiaris
Source: Gene Ontology annotations
Aspect: molecular function
Evidence codes: IBA biological aspect of ancestor; IEA electronic annotation

Catalysis of the reaction: N(6)-[(R)-lipoyl]-L-lysyl-[dihydrolipoyllysine-residue succinyltransferase] + 2-oxoglutarate + H+ = N(6)-[(R)-S(8)-succinyldihydrolipoyl]-L-lysyl-[dihydrolipoyllysine-residue succinyltransferase] + CO2.

Genes annotated directly (1):
- OGDH (oxoglutarate dehydrogenase): enables, IEA; IBA

Genes annotated directly: enables, IEA (5):
A0A8I3MWG4, A0A8I3N7T9, A0A8I3NNB8, KGD4, OGDHL

Identifier: GO:0004591
Synonyms: oxoglutarate dehydrogenase (lipoamide) activity
Parent terms: is a oxidoreductase activity, acting on the aldehyde or oxo group of donors, disulfide as acceptor
